Organism: Xenopus laevis
Source: Gene Ontology annotations
Aspect: biological process
Evidence codes: IEA electronic annotation

Genes annotated directly (1):
- dcps.L (decapping enzyme, scavenger L homeolog): acts upstream of or within, IEA

Further genes annotated to more specific terms (12):
dcp1b.S, edc4.L, dcp1a.S, edc4.S, dcp1b.L, dcp1a.L, patl1.L, edc3.S, dcp2.S, edc3.L, dcp2.L, patl2.L

GO term: mRNA methylguanosine-cap decapping
Cleavage of the 5'-methylguanosine-cap of an mRNA. The methylguanosine-cap is present at the 5'-end of eukaryotic mRNAs. Decapping inactivates translation initiation and promotes 5'-to-3' decay of mRNA.
Identifier: GO:0110156
Parent terms: is a mRNA metabolic process; is a RNA decapping
Child terms with annotated genes: deadenylation-dependent decapping of nuclear-transcribed mRNA (9); deadenylation-independent decapping of nuclear-transcribed mRNA (4)
